# cell shape: abnormal

Organism: Candida albicans SC5314
Source: Candida Genome Database phenotype annotations

The shape of the cell.

Genes whose perturbation gives this phenotype (55):
- BIG1 (Big1p): null, homozygous diploid, classical genetics, cells are elongated and tend to aggregate PMID:16552067
- WAL1 (actin-binding protein): null, homozygous diploid, classical genetics, cells are round PMID:15075276
- HOF1 (formin-binding protein): null, homozygous diploid, classical genetics, elongated and connected cells PMID:31940254
- RNR21 (ribonucleotide-diphosphate reductase subunit): repressible, heterozygous diploid, classical genetics, elongated cells PMID:17182857
- BNR1 (Bnr1p): null, homozygous diploid, classical genetics, cells are elongated PMID:16215178
- CRL1 (Rho family GTPase): null, homozygous diploid, classical genetics, cells are elongated PMID:17351079
- MYO5 (myosin 5): null, homozygous diploid, classical genetics, cells are round and tend to aggregate; deletion of various regions of the protein results in null ph PMID:15470256
- CBK1 (serine/threonine protein kinase): null, homozygous diploid, classical genetics, cells are round and enlarged PMID:18843050
- VMA11 (H(+)-transporting V0 sector ATPase subunit c'): null, homozygous diploid, classical genetics, ifferent sizes and deformities such as cell shrinkage, rupture PMID:40057552
- PIR1 (beta-1,3-glucan linked protein): null, heterozygous diploid, classical genetics, cells are elongated and misshapen, and tend to aggregate PMID:15470096
- GUP1 (O-acyltransferase): null, homozygous diploid, classical genetics PMID:20843317
- HYM1 (Hym1p): null, homozygous diploid, classical genetics, cells are round and enlarged PMID:18843050
- CPH2 (Cph2p): overexpression, heterozygous diploid, classical genetics, cells are elongated PMID:11533231
- YPD1 (Ypd1p): null, homozygous diploid, classical genetics, swollen pseudohyphal-like cells PMID:28135328
- CAS4 (Cas4p): null, homozygous diploid, classical genetics, cells are round and enlarged PMID:18843050
- ARF1 (Arf1p): null, homozygous diploid, classical genetics, round cells PMID:29603662
- SHP1 (protein phosphatase regulator): null, homozygous diploid, classical genetics, elongated cells PMID:22542681
- TCA17: null, homozygous diploid, classical genetics, cells are large and elongated PMID:37222596
- CNH1 (Cnh1p): null, homozygous diploid, classical genetics, solid YPD, liquid GMM at ph 5.5 or 7.5, elongated cells PMID:10832630
- KEX2 (kexin): null, homozygous diploid, classical genetics, embedded in agar, cells are elongated and aberrantly shaped PMID:12419804
- RHO3 (Rho family GTPase): repressible, heterozygous diploid, classical genetics, round cells PMID:17351079
- RGA2 (Rga2p): null, homozygous diploid, classical genetics, cells are elongated PMID:17093060; null, homozygous diploid, classical genetics, cells are elongated with abnormally wide bud necks PMID:17673907
- CYK3 (Cyk3p): repressible, homozygous diploid, classical genetics, methionine and cysteine in the medium (repressing conditions, elongated and misshapen cells PMID:20383711
- SWI4 (SBF complex DNA-binding subunit): null, homozygous diploid, classical genetics, elongated cells PMID:21257795
- ARP2 (actin-related protein 2): null, homozygous diploid, classical genetics, cells are rounded and swollen PMID:20141603
- HSL1 (protein kinase): reduction of function, homozygous diploid, classical genetics, yeast-form cells are elongated; mutant protein expressed in homozygous null mutant background PMID:15659158; null, homozygous diploid, classical genetics, yeast-form cells are elongated PMID:15659158
- GIN4 (protein kinase): null, homozygous diploid, classical genetics, cells are elongated and form chains PMID:14769857; repressible, heterozygous diploid, classical genetics, cells are elongated PMID:14769857; repressible, heterozygous diploid, classical genetics, elongated cells linked in chains PMID:17765684
- POL32 (DNA polymerase delta subunit): null, homozygous diploid, classical genetics, oval-shaped cells with thicker cell walls PMID:36601868
- SSN6 (transcription regulator): null, homozygous diploid, classical genetics, cells are pseudohyphal-like (but not truly pseudohyphal) or stumpy PMID:15814841
- GIN1 (chromatin-modulating protein): null, homozygous diploid, classical genetics, cells are elongated PMID:17182857
- CUP5 (H(+)-transporting V0 sector ATPase subunit c): null, homozygous diploid, classical genetics, ifferent sizes and deformities such as cell shrinkage, rupture PMID:40057552
- EFG1 (KilA-N domain-containing central transcriptional regulator EFG1): null, homozygous diploid, classical genetics, cells are rod-shaped PMID:15218092
- CDC20 (ubiquitin-protein transferase activating protein): repressible, heterozygous diploid, classical genetics, repressing conditions, supplemented with methionine and cyst, highly elongated buds PMID:21398510
- CDH1 (Cdh1p): null, homozygous diploid, classical genetics, liquid YEPD medium, 30% pseudohyphae and irregular-shaped cells PMID:21398510
- BNI4 (Bni4p): null, homozygous diploid, classical genetics, cells are lemon shaped and have abnormal distribution of bud scars PMID:15470104; null, homozygous diploid, classical genetics, protrusions are observed at sites of cell division PMID:16002645
- MOB2 (Mob2p): null, homozygous diploid, classical genetics, cells are round and enlarged PMID:18843050
- KAR3 (Kar3p): null, homozygous diploid, classical genetics, cells are elongated and enlarged PMID:18586948
- DYN1 (dynein heavy chain): null, homozygous diploid, classical genetics, cells are elongated and tend to aggregate PMID:15590831
- RUB1 (NEDD8 family protein): null, homozygous diploid, classical genetics, elongated cells PMID:22080453
- PFY1 (profilin): null, homozygous diploid, classical genetics, cells are larger and more round than wild type PMID:39992147
- VMA4 (H(+)-transporting V1 sector ATPase subunit E): null, homozygous diploid, classical genetics, ifferent sizes and deformities such as cell shrinkage, rupture PMID:40057552
- IQG1 (Iqg1p): null, homozygous diploid, classical genetics, cells are elongated; phenotype also results from phosphorylation site disruption or phosphomimetic m PMID:18923418
- SWI6 (transcriptional regulator): null, homozygous diploid, classical genetics, elongated cells PMID:21257795
- KIP1 (Kip1p): null, homozygous diploid, classical genetics, cells are elongated PMID:17573815
- TUP1 (chromatin-silencing transcriptional regulator): null, homozygous diploid, classical genetics, cells within fuzzy, frizzy, wrinkled, and smooth colonies have distinct morphologies PMID:16313617
- KIC1 (putative serine/threonine protein kinase): null, homozygous diploid, classical genetics, cells are round and enlarged PMID:18843050
- SPA2 (Spa2p): null, homozygous diploid, classical genetics, cell size and shape are irregular PMID:12940995
- MNN9 (mannosyltransferase complex subunit): null, homozygous diploid, classical genetics PMID:10601199
- CDC53 (cullin): conditional, heterozygous diploid, classical genetics, semipermissive temperature, elongated cells PMID:22080453
- PAN1 (Pan1p): repressible, heterozygous diploid, classical genetics, round and swollen cells upon depletion PMID:17431925
- HSP60 (chaperone ATPase): reduction of function, heterozygous diploid, classical genetics PMID:21209325
- SAP30 (aspartyl protease SAP30): null, homozygous diploid, classical genetics, cells are elongated PMID:19675652
- CDC28 (cyclin-dependent serine/threonine-protein kinase): repressible, heterozygous diploid, classical genetics, highly elongated cells PMID:16710830
- SUR7 (Sur7p): null, homozygous diploid, classical genetics PMID:21115741
- SOG2 (Sog2p): null, homozygous diploid, classical genetics, cells are round and enlarged PMID:18843050
